glandular epithelial cell development
Homo sapiens, Harmonizome dataset GO Biological Process Annotations 2015

The process whose specific outcome is the progression of a glandular epithelial cell over time, from its formation to the mature structure. A glandular epithelial cell is a columnar/cuboidal epithelial cell is a cell found in a two dimensional sheet with a free surface exposed to the lumen of a gland. (Gene Ontology, GO_0002068)

Link: http://amigo.geneontology.org/amigo/term/GO:0002068
Set type: biological process

Genes (14):
- BMP4 (bone morphogenetic protein 4)
- BMP5 (bone morphogenetic protein 5)
- BMP6 (bone morphogenetic protein 6)
- CDK6 (cyclin dependent kinase 6)
- INSM1 (INSM transcriptional repressor 1)
- NKX2-2 (NK2 homeobox 2)
- PAX6 (paired box 6)
- PDPK1 (3-phosphoinositide dependent protein kinase 1)
- RARA (retinoic acid receptor alpha)
- RARB (retinoic acid receptor beta)
- RARG (retinoic acid receptor gamma)
- SIDT2 (SID1 transmembrane family member 2)
- SMO (smoothened, frizzled class receptor)
- WNT5A (Wnt family member 5A)
